# purine nucleotides degradation

Organism: Homo sapiens
Source: HumanCyc, ConsensusPathDB

Genes (12):
- NT5C3A (5'-nucleotidase, cytosolic IIIA)
- IMPDH1 (inosine monophosphate dehydrogenase 1)
- NT5C2 (5'-nucleotidase, cytosolic II)
- RDH14 (retinol dehydrogenase 14)
- PNP (purine nucleoside phosphorylase)
- NT5C1B (5'-nucleotidase, cytosolic IB)
- ADA (adenosine deaminase)
- GDA (guanine deaminase)
- NT5E (5'-nucleotidase ecto)
- XDH (xanthine dehydrogenase)
- NT5C1A (5'-nucleotidase, cytosolic IA)
- IMPDH2 (inosine monophosphate dehydrogenase 2)
